Organism: Rattus norvegicus
Source: Alliance of Genome Resources disease annotations
Evidence codes: IEA electronic annotation

Associated genes (1):
- Ccng1 (cyclin G1): implicated via orthology, IEA based on CCNG1 (Hsa)

Disease: localized osteosarcoma
An osteosarcoma that is confined to a specific site without evidence of spread to other anatomic sites.
Identifier: DOID:3356
Synonyms: localised osteogenic sarcoma; localised osteosarcoma; localized osteogenic sarcoma
Parent terms: is a osteosarcoma
